GO term: lipoprotein particle binding
Species: Sus scrofa
Database: Gene Ontology annotations
Description: Binding to a lipoprotein particle. A lipoprotein particle, also known as a lipoprotein, is a clathrate complex consisting of a lipid enwrapped in a protein host without covalent binding in such a way that the complex has a hydrophilic outer surface consisting of all the protein and the polar ends of any phospholipids.
Identifier: GO:0071813
Synonyms: plasma lipoprotein particle binding
Parent terms: is a protein-lipid complex binding
Child terms with annotated genes: high-density lipoprotein particle binding (3); low-density lipoprotein particle binding (12); very-low-density lipoprotein particle binding (3); chylomicron binding (1)
Aspect: molecular function
Evidence codes: IBA biological aspect of ancestor; IEA electronic annotation

Genes annotated directly (1):
- LDLR (low density lipoprotein receptor): enables, IBA

Genes annotated directly: enables, IEA (5):
- TREM2 (triggering receptor expressed on myeloid cells 2)
- APOE (apolipoprotein E)
- LPL (lipoprotein lipase)
- GPIHBP1 (glycosylphosphatidylinositol anchored high density lipoprotein binding protein 1)
- CDH13 (cadherin 13)

Further genes annotated to more specific terms (12):
SCARF1 LOC396842 STAB2 LOC100511343 VLDLR SAMD1 MSR1 SCARB1 HSPD1 PCSK9 THBS1 STAB1
